GO term: negative regulation of telomere maintenance
Species: Homo sapiens
Database: Gene Ontology annotations
Description: Any process that stops, prevents, or reduces the frequency, rate or extent of a process that affects and monitors the activity of telomeric proteins and the length of telomeric DNA.
Identifier: GO:0032205
Synonyms: down regulation of telomere maintenance; down-regulation of telomere maintenance; downregulation of telomere maintenance
Parent terms: is a regulation of telomere maintenance; is a negative regulation of DNA metabolic process; is a negative regulation of chromosome organization
Regulates: negatively regulates telomere maintenance
Child terms with annotated genes: negative regulation of telomere maintenance via recombination (1); negative regulation of telomere maintenance via semi-conservative replication (2); negative regulation of telomere capping (8); negative regulation of telomere maintenance via telomere lengthening (29); negative regulation of telomere maintenance in response to DNA damage (4); negative regulation of telomeric loop disassembly (2)
Aspect: biological process
Evidence codes: IDA direct assay; IMP mutant phenotype

Genes annotated directly (5):
- SRC (SRC proto-oncogene, non-receptor tyrosine kinase): acts upstream of, IMP PMID:21531765
- ERCC1 (ERCC excision repair 1, endonuclease non-catalytic subunit): involved in, IMP PMID:17055345
- TERF2 (telomeric repeat binding factor 2): involved in, IMP PMID:11971978
- ERCC4 (ERCC excision repair 4, endonuclease catalytic subunit): involved in, IMP PMID:17055345
- TERF2IP (TERF2 interacting protein): involved in, IDA PMID:17055345

Further genes annotated to more specific terms (33):
CTC1, TEN1, TP53, HNRNPU, STN1, ACD, RTEL1, HNRNPC, PML, ATM, NAT10, EXOSC10, GNL3L, SLX1A, DCP2, TERF1, PARP1, MCRS1, XRN1, PINX1, TNKS2, TENT4B, NBN, RAD50, PARP3,
PIF1, SLX4, POT1, TINF2, TNKS, HNRNPA1, SMG6, XRCC1
